Cardiomyocyte, Undefined
Homo sapiens, CellMarker 2.0

Cell Ontology: CL:0000746
Papers: Modeling Human TBX5 Haploinsufficiency Predicts Regulatory Networks for Congenital Heart Disease. Developmental cell 2020 (PMID 33321106)
Tissue: Undefined
Condition: normal

Marker genes (2):
- PCM1 (pericentriolar material 1): company (PMID )
- TNNT2 (troponin T2, cardiac type): experiment (PMID 33321106)
